# CTSD

Organism: Homo sapiens
Source: Harmonizome dataset Pathway Commons Protein-Protein Interactions
Set type: interacting protein
Association: protein-protein associations from low-throughput or high-throughput protein-protein interaction data
Measurement: association by data aggregation

cathepsin D. This gene encodes a lysosomal aspartyl protease composed of a dimer of disulfide-linked heavy and light chains, both produced from a single protein precursor. This proteinase, which is a member of the peptidase C1 family, has a specificity similar to but narrower than that of pepsin A. Transcription of this gene is initiated from several sites, including one which is a start site for an estrogen-regulated transcript. Mutations in this gene are involved in the pathogenesis of several diseases, including breast cancer and possibly Alzheimer disease. [provided by RefSeq, Jul 2008] (NCBI Entrez Gene Database, 1509)

Genes (1192):
ATAD3A, RMDN1, PIN1, DSC2, ANXA1, S100A4, SEC61A1, CD2AP, GLRX3, EPRS1, GSTK1, LARP1, RPS18, SLC25A6, RPL21, PKP4, SMPD2, HSPA5, PSMB4, RBMXL2, KEAP1, ITGA5, PPP1CA, IGHG1, SYK,
SLC25A5, GYG1, NUDC, GCN1, WDR77, PPP2R2D, MCM3, LRRC59, H1-10, RNF5, PRKCSH, FBXO6, GUSB, DPP7, GSN, HLA-DQA2, RPLP0, NUP214, RUVBL1, FKBP1A, PRKCI, ATG7, SRP9, DDX21, TGM1,
RTCB, LONP1, CD44, GNB1, NDUFA2, PI4KA, HSP90AA1, NAXE, RPL19, F7, ATP2A2, ALDH9A1, TIA1, EIF2S1, RAB5IF, DNM2, FKBP9, HSPE1, PDCD6IP, LIG4, PHB2, HMGA1, CTSB, SPTAN1, RHOC,
CD4, PLEC, RPL30, SUMF1, M6PR, ANKHD1, LDHB, RPS20, TARDBP, ATP6V1A, MAP4, RPL18A, FUS, SYNE1, NDUFS1, HBG2, ACTA2, HIP1R, IGHG2, NAPA, RPL8, OS9, CACYBP, BANF1, PTOV1,
RPS24, PTPN11, AGFG1, PRMT1, RDX, CHMP5, CD74, PSMA5, ECE1, BSG, TXNDC15, GLMP, RPS13, GABARAPL2, VDAC2, PSMB5, ITGAL, MYO1B, PSMB6, SDHB, HSPA6, LRPPRC, HLA-DRB5, ABHD10, EEF1E1,
U2SURP, PGAM2, NEDD4, MDH2, KRT76, AGO2, ADNP, DCD, NPEPPS, HEBP2, TPM1, RPL5, EGF, ILF2, PSMA3, SRRM2, PFN1, ACO2, CAPN1, ANXA5, CCAR1, CHAF1B, LDLR, FLNC, PRPF39,
A2ML1, CD276, APMAP, TKT, DNMT1, DIAPH1, TNPO2, TRAP1, KRT2, TAF15, GP1BB, SNRPD1, CAD, SMARCA4, PRRC2C, PKM, CLPTM1, YWHAB, MDM2, COXFA4, NACA, DYNC1H1, HSPD1, PCBP2, NDUFS3,
XRCC6, ACAT1, PRXL2A, MARK2, MOV10, HBZ, GABARAP, HSPA1L, DHX29, HNRNPF, GOT1, PDHA1, CD36, MARCHF9, FUBP3, RSL1D1, RBM3, RPL15, IARS1, ANP32B, ITM2B, ANXA7, DHX9, DSG1, SRSF3,
EIF3D, RPS15A, GLB1, RPS10, NAA15, PLBD1, ATP6V1C1, CCT2, KIR3DL2, MSN, ACTB, SEH1L, TFG, COL18A1, H1-4, COPG1, BTN2A1, CTSH, RPS27, ATP6V1D, GFAP, PDCD6, NUMA1, EIF3C, WDR1,
AP2S1, SHBG, PPP2R2B, SQSTM1, PPIA, HNRNPU, FIS1, HSD17B10, HP1BP3, SPRR2E, NEK9, MDN1, PNP, PSMC3, SNAP29, SERPINB3, CHMP2B, GANAB, SRSF6, SMARCA5, ATP6V1H, HSP90AA2P, PCBD1, PFKL, TIMM50,
RBBP6, HSP90B1, ELAVL1, ARL2, RPL13, DDX39B, DHCR24, EEF1A1, GNB1L, UBE2L3, HEATR1, ALDOC, RACK1, ESD, CNBP, LSM3, DTD1, RAB33B, RPL7A, UBC, DDX1, KHSRP, POLR2A, HNRNPK, KRT82,
ATP5F1B, ILF3, HNRNPR, RPL31, NONO, DIMT1, HDHD5, NXF1, CPVL, KRT16, RPL6, VIM, S100A7, S100A14, OTUB1, SERPINA3, ERP29, SIN3A, PRICKLE1, SSBP1, YWHAZ, ECH1, DCPH1, PGM2, CTTN,
TSPEAR, ARCN1, NIPSNAP2, NRF1, GAA, UBE2M, IDH2, NSMAF, VDAC1, IPO5, CBX3, SEC24A, EEF1D, SOD2, PPT1, XPO5, SCAP, PSMB2, SSRP1, RAB35, S100A16, TUBB1, TF, MYO3B, NIPSNAP1,
RO60, ESYT1, ANXA2, RBM34, APOBEC3B, TG, KBTBD6, ERO1A, IGF2BP2, ATP6V1B1, PLOD3, RPLP1, RAB7A, CHMP4B, KRT75, ATP5F1C, NCEH1, GTF3C4, H1-5, SEC24B, BLVRB, MESD, GNS, JUP, STBD1,
ERLIN1, NUP210, DNAJC10, CD63, PMVK, FLNB, HEXA, CSE1L, PFDN2, ATG4B, RANBP1, TYMS, PLS3, SERPINB2, PABPC1, HLA-DRB1, DVL1, RPS3, SF3B3, NCSTN, BID, KRT17, NIF3L1, TUBB6, KPNB1,
GPI, CHMP1A, PSMD9, PCMT1, KRT18, DBN1, TMEM160, BOLA2, C1orf35, EIF2S2, LMNB1, CPSF6, PES1, DDOST, P3H1, PABPC4, NGLY1, CAPZA1, C1QBP, RPL10A, NME1, ALDH3A2, MCM2, TCERG1, PRMT5,
CCDC85C, SSR4, NUDT21, ATXN2L, NPM1, RPL35, PICALM, TOR1B, CDK4, CHCHD3, RPL32, HBA2, TFRC, RPA1, LAMC1, RPL38, PSMD13, PDIA6, KIDINS220, KRT4, TAGLN2, PPP2R1A, CHMP2A, PTGES2, RALB,
COPA, ATL3, CLU, SMR3B, SLC3A2, H1-2, ERGIC2, MRPL19, IMMT, CLIC1, ADGRE5, GRB2, CDK1, LYPLA1, POFUT1, PRDX1, FN1, FLOT1, TRIM25, ITGB1, SEC31A, PRDX2, YBX1, CUL3, CCT8,
CHMP3, IPO7, SLC35F6, MRPS23, SLC2A1, RPS9, SND1, PRPF8, ARF1, SNRPD3, SEPTIN7, VCL, RPLP2, RAB15, TRBC1, TUBA1B, PSMA6, KRT1, DOK1, LAMP1, KIF2C, H2BC21, IGHM, LGALS7B, RASSF7,
PHB1, CRTAP, NTPCR, SUMF2, ACLY, TPBG, KRT6C, RPN1, KRT5, RPS21, P4HA2, CYP2C8, KRT8, QPCT, ATP6AP1, SSB, HNRNPA1, PSMC5, EIF4H, TUBB4B, RPS7, TRA2A, PWP1, LYAR, PSMA7,
HLA-DPA1, RBM14, CSNK1A1, GTF2I, SNRPB, DDX3X, AGT, ACTBL2, RPS4X, MCM5, CHD4, ANKRD17, MYH9, UGDH, DNAJB11, NCOA7, SPTBN1, SDF2, EEF2, HSPA9, DVL3, KRT6A, P4HB, CLTC, TEX10,
PAICS, NHERF1, GTF2B, RAB5C, KRT13, MAPRE1, EWSR1, EEF1G, ERLEC1, RCBTB1, KRT24, CSTA, SERPINA4, RPS17, ENO1, ATP6V1G1, DLD, AKR7A2, TUBB4A, TXNDC5, CLN5, MCM6, U2AF2, HACD3, CDC73,
CYP4Z2P, WBP2, SERPINB4, ATP5F1A, PDCD10, TMED10, SFN, CAND1, ETF1, AK2, SRSF5, S100A11, SMPD3, DGAT2L7P, INS, MAPK1, TBC1D15, AGO1, TMPO, HK2, TIAL1, SCARB2, EIF4G2, RPL24, VAMP8,
PFKP, S100A8, HLA-DQA1, IMPDH2, HM13, MATR3, UBL5, KPNA2, ACTR2, RPS5, CAPZB, ATP5PO, HNRNPH1, BTF3, LGMN, PARP1, CCL21, RUVBL2, VAT1, ZNFX1, COLGALT1, EIF4E, SERPINB13, EYS, WDR45B,
YARS1, EIF3L, TUFM, RASSF9, NAP1L1, HBE1, ADAMTSL4, KRT3, TLN1, XRCC5, VAMP7, MITD1, SNRPG, TOMM34, PAFAH1B3, CUL5, TREML2, NOP56, PYCR1, CPSF7, PSMB3, CS, UTP18, ACSM3, GDI2,
HSPA13, CAPRIN1, SUPT16H, PKLR, EIF3E, AP2M1, ACAA1, HNRNPAB, BGLAP, EXOSC9, APOE, MEMO1, RPS2, RPL36, CNDP2, DLAT, ACP1, RAC2, SDCBP, CLN6, CLTA, FERMT3, TUBA1C, LDHA, HNRNPM,
RASSF10, DOCK7, PIK3R2, MARS1, HNRNPH2, DAGLB, GGH, LYPLA2, DNASE2, DHX15, NUP88, POF1B, RBM4, FSCN1, ERGIC3, ECPAS, PGRMC1, ARHGAP1, PPIH, HMGB1, PSAP, ATP5ME, VPS37C, HLA-DRB3, HLA-DQB1,
MYL6, SRSF1, ALDH18A1, TMX1, SRSF9, HLA-DQB2, STMN1, GARS1, DHX30, G3BP1, PSMD11, SFPQ, PSMC6, TRIM21, SCARB1, ACTN1, RPS26, ATP6V0A1, CTPS1, DNAJC5, PRDX3, PSMA1, HPRT1, EPPK1, EEF1B2,
CCT3, DNAJC13, PFN2, IQGAP1, NOMO1, VARS1, EIF3I, CNOT1, RAB1A, IST1, QKI, KRT6B, AARS1, EIF4G1, LGALS1, RPS23, TNPO1, DECR1, DHX16, MACROH2A1, PLOD2, EIF4G3, DUT, C18orf32, KRT19,
PPP2CA, RPS28, RBM39, SAPCD2, VTN, COL5A1, NAT10, PIP, RBBP4, CIRBP, RPL7, SGSH, PHGDH, MIF, TPP1, PCM1, HLA-DPB1, ACBD3, NUP155, CD9, ATP6V1B2, PPIL1, ATG3, AP2B1, HIBCH,
PPP1CB, TTLL12, SNU13, SEC61B, ANP32A, PUM1, ACADM, PLCB3, RBMX, CKAP4, ACTN4, TNRC6B, BYSL, LMNA, RPL23A, SAMHD1, CANX, IGF2BP3, MYBBP1A, SNRPF, GNAI3, ARPC4, HSPB1, FKBP4, RPL23,
TXNDC12, IGFBP3, PYGB, SLC25A3, USP9X, PLOD1, H2AX, AGL, IGFBP4, CDC5L, BTD, DDX17, HADHB, QARS, SUN2, VANGL1, TMOD3, CCT6A, RAN, CCT7, RPL10L, CAT, ACP2, RAB11B, CTSA,
RPS16, TMX3, ITGA3, H3-4, L1CAM, TOR1A, PIGT, CFL1, SSR1, GAPDH, TP53BP2, MRTO4, TUBB, PCK2, ITGAV, SLIRP, INPP4B, TPI1, PEF1, PGAM5, HNRNPL, WDR11, HMGB2, AIFM1, SMPD1,
FASN, DAZAP1, CHMP1B, SART3, DDX5, LETM2, HSPA4, HSPA1B, EZR, RPL27, SRRT, MYO18A, SCRIB, SIAE, MAN2B1, CCT5, RPL18, FAM91A1, LAMP2, FARSB, LNPEP, GPC6, TOP2A, SARS1, TPR,
RPS19, IGF2R, SERPINA1, P4HTM, PDIA4, YBX3, TM9SF1, PIGR, MED14, TMEM192, PCBP1, EIF4A1, ATIC, AP1M1, CCT4, MTHFD1, NPC1, SAR1B, YWHAG, APEX1, UBA52, P4HA1, EMD, SUN1, NUP205,
RPL14, A2M, RPTN, CRKL, PTPN13, CST3, TARS1, CLGN, DDX42, TTC9C, PUS1, KCMF1, PRDX6, RPN2, OXSR1, VPS35, FKBP10, FERMT2, LRCH2, MACF1, ITGA4, ACOX1, RPS25, KYAT3, PTBP1,
PSMD12, ACAD9, CHI3L2, TFAM, CMBL, EIF3B, PRPF3, PHF5A, RPS6, DSP, DDX18, PKP1, CDK5, STT3B, LARS1, STIP1, RCC2, RAP1B, PTGES3, ACTC1, LAMA5, CSTB, SEC23A, RPL12, UBAP2L,
MYH10, CAPNS1, PGK1, NSUN2, HYOU1, EPDR1, AZGP1, MBNL1, RCN2, UCHL5, MOGS, GABARAPL1, ALDH2, SHMT2, TUBA3C, TRIM28, SEL1L, ABCF1, RPSA, DNAJB1, RPS3A, SRP14, COASY, MSI2, RPL22,
LMAN2, RPL27A, CSNK2B, ITGB2, HNRNPH3, SNX3, KRT10, HSPA8, ASNS, RAB39A, EPS15L1, STOM, APRT, OPA1, HNRNPDL, SRM, TCP1, HUWE1, TENM3, POFUT4, STT3A, RAP2C, FLNA, ABAT, SERBP1,
BCKDHA, YTHDC2, SETD3, VTA1, FTSJ3, NAA38, RPL4, DARS1, PLA2G15, H2AC4, PRPF19, RALY, TMEM38B, RPL28, EFTUD2, IGF2BP1, RPL17, MARCKS, VASP, IDH1, ASAH1, YTHDF2, ZYX, PRICKLE3, RPS8,
TOP1, VPS45, PRKAR2A, PSME3, NBR1, PCYOX1, EEF1A2, STON2, EIF3A, UPF1, AIMP2, GALK1, KARS1, PPP1CC, ITSN2, SNRNP200, GRWD1, ARF5, CD109, TUBB2A, PRKDC, SEC22B, PABPN1, AMPD1, FOLR1,
INPPL1, HLA-DRB4, ETFA, ALDOA, HLA-DRA, RPS11, FTH1, PRDX4, HSPA7, HIP1, HNRNPC, MYO1D, PSMC1, CARM1, DNAJC7, PSMD2, RFC4, VCP, RRAS, PPA1, YWHAE, SF1, NUDT1, HNRNPA3, PPID,
RANBP6, KRT14, SNRPE, DNM1L, WDR36, ENO2, RAB10, HNRNPD, CSNK2A1, NUCLEOLIN, NME2, RPL13A, SDHA, RPL26, PDIA3, GOLGA7, CPS1, TUBB3, HBG1, HSPH1, TXN, NUP93, SNRPA1, GART, SF3B1,
EIF3K, HNRNPUL1, EDC4, H2BC13, HNRNPA2B1, CBR3, ATP6V1E1, DDB1, AHCY, SEC24C, DRG1, TACSTD2, PRPH, XRN2, DVL2, UGGT1, EIF4A3, MCM4, CALML5, ATP2A3, FBL, G6PD, MTREX, CBL, APP,
TUBA4A, ALB, BRIX1, LSM2, CCDC85B, ANXA4, VCAM1, CALR, ABCE1, SRI, ANK2, ATP5MG, NQO1, GYS1, CUL2, NSDHL, UCK2, GGCT, KIR3DL1, FLCN, KYNU, SYNCRIP, MYL4, TRBV12-3, PSMD6,
STX8, EMC1, YAE1, SNRPD2, BUB3, SDF2L1, RPL10, PTPN23, IGKV1-5, RPL3, AP3D1, RPS14, PIGS, PARD3, MACROD1, HNRNPA0, SRSF7, LMAN1, PSMB1, HADHA, EIF5A, ATP1B3, SLC2A4, KRT9, FNIP1,
SNRPC, MRPL43, PSMA4, CDK2, GSTP1, PRPF38B, RAB22A, KRT77, MCM7, LGALS3BP, EBNA1BP2, STAT5B, YES1, RAVER1, BZW1, PPP1R13B, PLXNB2, ACTR3, TCOF1, TIMM44, FUBP1, RPL11, CLTCL1, ALYREF, VTI1B,
H4C6, RARS1, MYOF, CALM1, PODXL2, TBC1D2B, GBA1, S100A9, LAMTOR1, EIF5A2, FBN1, FLG2, SNRNP70, AHNAK, HSP90AB1, TUBA1A, HSD17B4

Link: http://www.ncbi.nlm.nih.gov/gene/1509
